Y chromosome
Rattus norvegicus, Gene Ontology annotations

The sex chromosome present in males of species in which the male is the heterogametic sex; generally, the sex chromosome that pairs with the X chromosome in the heterogametic sex. The Y chromosome is absent from the cells of females and present in one copy in the somatic cells of males.

Identifier: GO:0000806
Parent terms: is a sex chromosome
Aspect: cellular component
Evidence codes: ISO sequence orthology

Genes annotated directly (2):
- Cdk2 (cyclin dependent kinase 2): located in, ISO
- Sin3b (SIN3 transcription regulator family member B): located in, ISO
